# interleukin-1-mediated signaling pathway (GO:0070498)

Organism: Homo sapiens
Source: miEAA, GO Annotations indirect mature

microRNAs (528):
hsa-miR-1-5p hsa-miR-101-3p hsa-miR-103a-3p hsa-miR-106a-3p hsa-miR-106a-5p hsa-miR-106b-5p hsa-miR-107 hsa-miR-10a-3p hsa-miR-10a-5p hsa-miR-1180-3p hsa-miR-1203 hsa-miR-1207-5p hsa-miR-122-5p hsa-miR-1225-3p hsa-miR-1226-3p hsa-miR-1226-5p hsa-miR-1228-3p hsa-miR-1231 hsa-miR-1233-3p hsa-miR-1233-5p hsa-miR-1234-3p hsa-miR-1236-3p hsa-miR-124-3p hsa-miR-1247-3p hsa-miR-1249-5p
hsa-miR-1250-3p hsa-miR-1253 hsa-miR-1255a hsa-miR-1255b-5p hsa-miR-125a-5p hsa-miR-1261 hsa-miR-1262 hsa-miR-1267 hsa-miR-1273h-5p hsa-miR-1275 hsa-miR-128-3p hsa-miR-129-5p hsa-miR-1293 hsa-miR-1295b-3p hsa-miR-1296-3p hsa-miR-1303 hsa-miR-1304-3p hsa-miR-1304-5p hsa-miR-1305 hsa-miR-130a-3p hsa-miR-130b-3p hsa-miR-132-3p hsa-miR-1343-5p hsa-miR-135a-3p hsa-miR-135a-5p
hsa-miR-135b-5p hsa-miR-142-3p hsa-miR-142-5p hsa-miR-143-3p hsa-miR-143-5p hsa-miR-146a-5p hsa-miR-146b-3p hsa-miR-146b-5p hsa-miR-148a-3p hsa-miR-148b-3p hsa-miR-149-3p hsa-miR-149-5p hsa-miR-150-5p hsa-miR-151a-3p hsa-miR-152-3p hsa-miR-153-3p hsa-miR-153-5p hsa-miR-155-3p hsa-miR-155-5p hsa-miR-15a-5p hsa-miR-15b-5p hsa-miR-16-2-3p hsa-miR-16-5p hsa-miR-17-5p hsa-miR-181a-5p
hsa-miR-181d-3p hsa-miR-1827 hsa-miR-183-5p hsa-miR-186-3p hsa-miR-186-5p hsa-miR-18a-5p hsa-miR-18b-5p hsa-miR-1909-3p hsa-miR-190a-3p hsa-miR-191-5p hsa-miR-1910-3p hsa-miR-192-5p hsa-miR-193b-3p hsa-miR-195-3p hsa-miR-195-5p hsa-miR-197-3p hsa-miR-199a-5p hsa-miR-19a-3p hsa-miR-200b-3p hsa-miR-200c-3p hsa-miR-203a-3p hsa-miR-204-3p hsa-miR-204-5p hsa-miR-205-5p hsa-miR-20a-5p
hsa-miR-20b-5p hsa-miR-21-5p hsa-miR-2110 hsa-miR-2114-5p hsa-miR-212-3p hsa-miR-215-5p hsa-miR-218-1-3p hsa-miR-218-5p hsa-miR-222-3p hsa-miR-223-5p hsa-miR-24-3p hsa-miR-2467-5p hsa-miR-2682-5p hsa-miR-26b-5p hsa-miR-27a-3p hsa-miR-297 hsa-miR-301a-3p hsa-miR-301b-3p hsa-miR-302a-3p hsa-miR-302b-3p hsa-miR-302c-3p hsa-miR-302d-3p hsa-miR-302e hsa-miR-3074-5p hsa-miR-30b-3p
hsa-miR-30c-1-3p hsa-miR-30c-2-3p hsa-miR-30c-5p hsa-miR-30e-5p hsa-miR-3120-5p hsa-miR-3122 hsa-miR-3125 hsa-miR-3126-5p hsa-miR-3134 hsa-miR-3135b hsa-miR-3150a-3p hsa-miR-3154 hsa-miR-3160-3p hsa-miR-3161 hsa-miR-3162-3p hsa-miR-3163 hsa-miR-3175 hsa-miR-3178 hsa-miR-3184-5p hsa-miR-3188 hsa-miR-3189-3p hsa-miR-3192-5p hsa-miR-3202 hsa-miR-320a-3p hsa-miR-320b
hsa-miR-324-5p hsa-miR-328-3p hsa-miR-330-5p hsa-miR-335-3p hsa-miR-335-5p hsa-miR-340-5p hsa-miR-342-5p hsa-miR-34a-5p hsa-miR-34b-3p hsa-miR-34b-5p hsa-miR-3609 hsa-miR-3614-5p hsa-miR-363-5p hsa-miR-3650 hsa-miR-3652 hsa-miR-3664-3p hsa-miR-3664-5p hsa-miR-3666 hsa-miR-367-5p hsa-miR-3671 hsa-miR-3672 hsa-miR-3680-3p hsa-miR-3685 hsa-miR-3689a-3p hsa-miR-3689b-3p
hsa-miR-3689c hsa-miR-3689d hsa-miR-3691-5p hsa-miR-370-3p hsa-miR-372-3p hsa-miR-373-3p hsa-miR-374a-5p hsa-miR-375-3p hsa-miR-376b-5p hsa-miR-376c-3p hsa-miR-376c-5p hsa-miR-377-3p hsa-miR-377-5p hsa-miR-383-3p hsa-miR-384 hsa-miR-3911 hsa-miR-3913-5p hsa-miR-3914 hsa-miR-3916 hsa-miR-3919 hsa-miR-3929 hsa-miR-3937 hsa-miR-3940-3p hsa-miR-3975 hsa-miR-410-3p
hsa-miR-423-3p hsa-miR-423-5p hsa-miR-424-5p hsa-miR-4282 hsa-miR-4283 hsa-miR-4284 hsa-miR-4292 hsa-miR-4295 hsa-miR-4300 hsa-miR-4308 hsa-miR-4314 hsa-miR-4324 hsa-miR-4325 hsa-miR-4327 hsa-miR-4423-5p hsa-miR-4430 hsa-miR-4433a-3p hsa-miR-4434 hsa-miR-4436a hsa-miR-4437 hsa-miR-4446-5p hsa-miR-4447 hsa-miR-4450 hsa-miR-4472 hsa-miR-4478
hsa-miR-448 hsa-miR-4481 hsa-miR-4483 hsa-miR-4485-5p hsa-miR-4486 hsa-miR-4493 hsa-miR-449c-5p hsa-miR-4504 hsa-miR-4505 hsa-miR-4508 hsa-miR-450a-1-3p hsa-miR-450a-2-3p hsa-miR-450b-5p hsa-miR-4510 hsa-miR-4514 hsa-miR-4516 hsa-miR-451a hsa-miR-451b hsa-miR-4522 hsa-miR-4524a-5p hsa-miR-4524b-5p hsa-miR-4525 hsa-miR-4534 hsa-miR-4537 hsa-miR-454-3p
hsa-miR-455-3p hsa-miR-4635 hsa-miR-4645-5p hsa-miR-4646-5p hsa-miR-4649-3p hsa-miR-4651 hsa-miR-4663 hsa-miR-4664-5p hsa-miR-4665-5p hsa-miR-4673 hsa-miR-4692 hsa-miR-4695-5p hsa-miR-4701-3p hsa-miR-4709-3p hsa-miR-4711-3p hsa-miR-4722-5p hsa-miR-4723-5p hsa-miR-4728-3p hsa-miR-4728-5p hsa-miR-4731-5p hsa-miR-4735-3p hsa-miR-4745-5p hsa-miR-4752 hsa-miR-4755-3p hsa-miR-4763-3p
hsa-miR-4768-3p hsa-miR-4772-3p hsa-miR-4772-5p hsa-miR-4780 hsa-miR-4795-3p hsa-miR-4795-5p hsa-miR-4796-3p hsa-miR-4797-5p hsa-miR-483-5p hsa-miR-485-3p hsa-miR-485-5p hsa-miR-487a-3p hsa-miR-490-3p hsa-miR-491-5p hsa-miR-494-3p hsa-miR-496 hsa-miR-497-5p hsa-miR-5000-3p hsa-miR-5003-3p hsa-miR-500a-3p hsa-miR-501-3p hsa-miR-5010-5p hsa-miR-502-3p hsa-miR-503-5p hsa-miR-504-3p
hsa-miR-507 hsa-miR-508-5p hsa-miR-5088-5p hsa-miR-5089-5p hsa-miR-510-3p hsa-miR-510-5p hsa-miR-511-3p hsa-miR-512-3p hsa-miR-512-5p hsa-miR-5197-3p hsa-miR-519a-3p hsa-miR-519b-3p hsa-miR-519c-3p hsa-miR-519d-3p hsa-miR-520a-3p hsa-miR-520b-3p hsa-miR-520c-3p hsa-miR-520d-3p hsa-miR-520e-3p hsa-miR-520f-3p hsa-miR-520g-3p hsa-miR-520h hsa-miR-526b-3p hsa-miR-526b-5p hsa-miR-539-3p
hsa-miR-544b hsa-miR-545-3p hsa-miR-548a-5p hsa-miR-548ab hsa-miR-548ad-5p hsa-miR-548ae-5p hsa-miR-548ah-5p hsa-miR-548ak hsa-miR-548am-5p hsa-miR-548ap-5p hsa-miR-548aq-5p hsa-miR-548ar-5p hsa-miR-548as-5p hsa-miR-548au-3p hsa-miR-548au-5p hsa-miR-548av-5p hsa-miR-548ay-5p hsa-miR-548b-5p hsa-miR-548bb-5p hsa-miR-548c-3p hsa-miR-548c-5p hsa-miR-548d-5p hsa-miR-548h-5p hsa-miR-548i hsa-miR-548j-5p
hsa-miR-548k hsa-miR-548l hsa-miR-548m hsa-miR-548n hsa-miR-548o-5p hsa-miR-548w hsa-miR-548y hsa-miR-550a-3p hsa-miR-552-3p hsa-miR-557 hsa-miR-5584-5p hsa-miR-5586-3p hsa-miR-5589-3p hsa-miR-5589-5p hsa-miR-559 hsa-miR-5590-3p hsa-miR-5591-5p hsa-miR-567 hsa-miR-5690 hsa-miR-5692a hsa-miR-5696 hsa-miR-5698 hsa-miR-5703 hsa-miR-574-5p hsa-miR-5787
hsa-miR-579-3p hsa-miR-580-3p hsa-miR-591 hsa-miR-595 hsa-miR-599 hsa-miR-605-3p hsa-miR-607 hsa-miR-6077 hsa-miR-6078 hsa-miR-608 hsa-miR-6083 hsa-miR-6085 hsa-miR-6086 hsa-miR-6126 hsa-miR-6127 hsa-miR-6129 hsa-miR-6130 hsa-miR-6133 hsa-miR-6134 hsa-miR-619-5p hsa-miR-623 hsa-miR-625-5p hsa-miR-627-5p hsa-miR-628-5p hsa-miR-633
hsa-miR-636 hsa-miR-642b-5p hsa-miR-646 hsa-miR-648 hsa-miR-6499-3p hsa-miR-6500-3p hsa-miR-6501-5p hsa-miR-6504-3p hsa-miR-6506-5p hsa-miR-6510-3p hsa-miR-6511a-5p hsa-miR-6512-3p hsa-miR-6513-5p hsa-miR-6516-5p hsa-miR-661 hsa-miR-664a-3p hsa-miR-664b-3p hsa-miR-665 hsa-miR-6715b-3p hsa-miR-6716-5p hsa-miR-6720-5p hsa-miR-6722-3p hsa-miR-6726-5p hsa-miR-6736-5p hsa-miR-6737-5p
hsa-miR-6742-3p hsa-miR-6742-5p hsa-miR-6744-5p hsa-miR-6745 hsa-miR-6747-5p hsa-miR-6748-5p hsa-miR-6750-3p hsa-miR-6750-5p hsa-miR-6756-5p hsa-miR-6760-5p hsa-miR-6761-5p hsa-miR-6763-5p hsa-miR-6765-5p hsa-miR-6766-5p hsa-miR-6769a-5p hsa-miR-6769b-5p hsa-miR-6770-5p hsa-miR-6776-5p hsa-miR-6778-3p hsa-miR-6779-5p hsa-miR-6780a-5p hsa-miR-6780b-3p hsa-miR-6783-5p hsa-miR-6785-5p hsa-miR-6788-5p
hsa-miR-6791-5p hsa-miR-6797-5p hsa-miR-6799-5p hsa-miR-6800-5p hsa-miR-6805-5p hsa-miR-6807-5p hsa-miR-6808-5p hsa-miR-6810-5p hsa-miR-6812-5p hsa-miR-6813-5p hsa-miR-6817-3p hsa-miR-6818-5p hsa-miR-6819-5p hsa-miR-6822-5p hsa-miR-6825-5p hsa-miR-6834-5p hsa-miR-6838-5p hsa-miR-6849-3p hsa-miR-6851-5p hsa-miR-6857-5p hsa-miR-6859-5p hsa-miR-6864-3p hsa-miR-6866-5p hsa-miR-6867-5p hsa-miR-6869-5p
hsa-miR-6870-5p hsa-miR-6875-5p hsa-miR-6878-5p hsa-miR-6880-5p hsa-miR-6881-5p hsa-miR-6883-3p hsa-miR-6883-5p hsa-miR-6884-5p hsa-miR-6886-5p hsa-miR-6888-3p hsa-miR-6888-5p hsa-miR-6890-3p hsa-miR-6893-3p hsa-miR-6893-5p hsa-miR-7-5p hsa-miR-7106-5p hsa-miR-7107-5p hsa-miR-7111-5p hsa-miR-7113-3p hsa-miR-7151-3p hsa-miR-7152-5p hsa-miR-7160-5p hsa-miR-7162-3p hsa-miR-744-3p hsa-miR-744-5p
hsa-miR-7515 hsa-miR-766-3p hsa-miR-7847-3p hsa-miR-7851-3p hsa-miR-7977 hsa-miR-8054 hsa-miR-8056 hsa-miR-8077 hsa-miR-8080 hsa-miR-8082 hsa-miR-873-3p hsa-miR-875-5p hsa-miR-877-3p hsa-miR-877-5p hsa-miR-887-3p hsa-miR-887-5p hsa-miR-892b hsa-miR-9-3p hsa-miR-920 hsa-miR-924 hsa-miR-92a-2-5p hsa-miR-92a-3p hsa-miR-93-3p hsa-miR-93-5p hsa-miR-939-5p
hsa-miR-940 hsa-miR-9500 hsa-miR-96-5p
